Organism: Mus musculus
Source: MSigDB 2026.2.Mm, GO biological process

Members (10):
Glyctk, Gnpda1, Sord, Aldh1a1, Aldob, Khk, Akr1b1, Aldoa, Tkfc, Aldh1a7

Gene set: GOBP_FRUCTOSE_METABOLIC_PROCESS
fructose metabolic process
Exact source: GO:0006000
